# PMC9424213-41467 2022 32537 MOESM4 ESM.xlsx-HEK-DEGs For FGF-2 Indcution In HEK293 Cells EPHA3

Organism: Homo sapiens
Source: Enrichr library Rummagene kinases
Set type: gene sets mined from supplementary tables of open-access papers
Resource: https://rummagene.com/

Genes (854):
ABAT, ABCB1, ABCC3, ABCG4, ABHD14B, ABHD4, ACACB, ACBD4, ACCS, ACHE, ACOT1, ACOT2, ACP6, ACSS1, ACTG1, ADAMTS1, ADAMTS10, ADAMTS15, ADGRA2, ADGRB1, ADGRB2, ADGRG2, ADGRG6, ADGRL3, AFF3,
AGAP2, ALOXE3, ALX4, AMIGO2, ANKEF1, ANKRD34A, ANKRD37, ANKRD9, ANKS6, ANXA1, APH1B, APLN, AQP11, AQP3, ARAP2, ARC, AREG, ARHGAP23, ARHGAP24, ARHGAP28, ARHGAP33, ARHGEF19, ARHGEF28, ARHGEF37, ARID3B,
ARL14, ARL4C, ARL5B, ARMCX6, ARPIN, ARRDC4, ASB13, ASGR1, ASIC1, ASXL3, ATF3, ATF5, ATP2A3, ATP6V1B1, B3GAT1, B3GNT9, B4GAT1, BAIAP2, BAMBI, BCL10, BCL11B, BFSP1, BHLHE40, BIN1, BIRC3,
BMF, BMP2, BMPER, BOK, BRINP3, BTBD2, BTG2, BTG3, C1QL4, C1R, C2CD4C, CA13, CA2, CABLES1, CABP7, CALML4, CARD10, CARMIL3, CASD1, CBARP, CBX2, CCDC102A, CCDC106, CCDC121, CCDC181,
CCDC78, CCDC88B, CCDC9B, CCL2, CCL20, CCL7, CCN1, CCN2, CD24, CD44, CD83, CDH1, CDHR3, CDK17, CDKN1A, CELSR2, CEMIP, CEMIP2, CEP170B, CES3, CFAP57, CFD, CFHR3, CFHR4, CGAS,
CGNL1, CHDH, CHEK2, CHGA, CHST5, CHST6, CILP2, CLCF1, CLDND1, CLU, CMBL, CMC2, CNN2, CNTN1, CNTNAP3, CNTNAP3B, CNTNAP3C, COL9A3, COLGALT2, COQ8A, CORO1A, CORO6, CPEB4, CPLANE2, CPNE7,
CRABP2, CRACR2B, CRYL1, CSF1, CSPG5, CSRNP1, CXCL1, CXCL2, CXCL3, CXXC4, CYB5R2, CYB5R5, CYP1B1, CYP24A1, CYP2S1, CYP4V2, D2HGDH, DAAM2, DACT1, DBNDD1, DBP, DCHS1, DDB2, DDIT4, DDIT4L,
DDR2, DEPTOR, DGCR6, DGCR6L, DGKA, DGLUCY, DHRS13, DHRS3, DIS3L, DISC1, DLX4, DMBX1, DNASE1L1, DNASE2, DOC2A, DPYSL2, DPYSL3, DPYSL4, DTNA, DTNB, DUSP1, DUSP2, DUSP4, DUSP5, DUSP6,
DUSP8, EEF2K, EFNA4, EGR1, EGR2, EGR3, EHD2, EHMT1, EHMT2, ELF4, ELFN1, EMP1, ENC1, ENTR1, EPHA2, EPHA7, EPHX2, EPHX4, EPOR, EPS8L2, ERBB3, ERGIC1, ESPNL, ETV1, ETV4,
ETV5, EVI5L, F3, FADS3, FAM114A1, FAM131A, FAM149A, FAM174A, FAM174B, FAM78A, FAT4, FBLIM1, FBN2, FCHO1, FGFRL1, FJX1, FKBP9, FLRT3, FNDC5, FOS, FOSB, FOSL1, FOSL2, FOXL1, FOXN4,
FOXP2, FRAT2, FRK, FST, FZD2, FZD4, G0S2, GABBR2, GADD45A, GADD45B, GAL, GALNT12, GALNT6, GALNT9, GAS2L1, GASK1A, GATM, GBE1, GBX2, GCH1, GEM, GFRA1, GIGYF1, GLI1, GLI2,
GLS, GNAZ, GPC1, GPER1, GPR137B, GPR162, GPR3, GPR50, GPRC5C, GPRIN3, GPX8, GTF2B, GUCY1A1, GXYLT2, HBEGF, HCFC1R1, HCN2, HCN3, HDAC11, HIC1, HLX, HOMER1, HOXA13, HOXB13, HOXB2,
HOXB5, HRH1, HRK, HS1BP3, HSDL1, HSPB8, HYAL3, ID4, IDH1, IER2, IER3, IFIT1, IFIT1B, IGDCC3, IGDCC4, IGF2, IGFBP3, IGFBP5, IGIP, IKBKE, IL11, IL12A, IL12RB2, IL15RA, IL17RC,
IL1R1, IL27RA, IL6R, IMPA2, INHBA, INO80C, INPP1, INSYN2A, INVS, IQANK1, IRF1, ISL1, ISM1, ITGA2, ITGA2B, ITPKC, JADE2, JAG2, JAKMIP1, JDP2, JMJD7-PLA2G4B, JUN, JUNB, KANK2, KBTBD2,
KBTBD7, KCNA1, KCNAB2, KCNH3, KCNK5, KCNN1, KCNV1, KCTD12, KCTD13, KCTD19, KCTD7, KDELR3, KDM6B, KHK, KIAA1217, KIAA1549L, KIF5A, KIF5C, KIT, KLF10, KLF15, KLF5, KLF7, KLHL21, KLHL22,
KLHL3, KLHL4, KMT5C, KNDC1, KNOP1, KRT18, KRT8, KSR2, KYAT1, LAMB3, LAMC2, LBH, LDHD, LDLRAD4, LGALS3BP, LGR4, LGR5, LHX4, LIF, LIX1L, LMF1, LMNTD2, LONRF3, LPAR3, LPCAT4,
LPIN1, LRP1, LRP2, LRRC20, LRRC27, LRRC45, LRRC8B, LRRC8D, LRRIQ3, LRRK1, LTBP2, LY6K, LYRM9, LYSMD2, LZTS3, MAFA, MAFF, MAFG, MAK, MAML2, MAML3, MAN1B1, MAP1A, MAP2K6, MAP3K14,
MARCHF2, MARVELD1, MBLAC2, MBOAT1, MCL1, MCOLN3, MED20, MEIS3, MEIS3P1, MEIS3P2, METRNL, MFSD2A, MIDN, MISP, MISP3, MLLT3, MLXIPL, MMP24, MN1, MNX1, MRNIP, MSH5, MT1X, MT2A, MTHFR,
MTUS1, MYCL, MYCLP1, MYO15B, MYOM2, N4BP3, NAA80, NAB2, NBEAL2, NCALD, NCKAP5, NDRG1, NEFM, NEK6, NEURL1B, NEXN, NFE2L2, NFKB1, NFKB2, NFKBIA, NFKBIZ, NHERF2, NHS, NICN1, NIPAL1,
NLRC5, NME3, NOTCH3, NOTUM, NOXA1, NPPC, NPTX2, NPTXR, NR1D2, NR2F1, NR4A1, NR4A3, NRBP2, NREP, NRG4, NRP1, NRTN, NRXN3, NTHL1, NTNG2, NUAK2, NUDT13, NUDT18, NUPR1, NYNRIN,
OCEL1, OGDHL, OLFM2, OLIG2, OMA1, OPRD1, OPRL1, OSBPL7, OSGIN1, OSGIN2, OTUD4, PAG1, PANK1, PAQR4, PAQR8, PBDC1, PBLD, PBX1, PCDH7, PCLO, PCSK4, PCYOX1, PCYT2, PDE11A, PDE5A,
PDK2, PDLIM4, PEA15, PFKFB4, PFKP, PGBD5, PGF, PGPEP1, PHKB, PHLDA1, PHLDA2, PIDD1, PIK3C2B, PIK3CA, PILRB, PIM1, PIM2, PIM3, PKIA, PKNOX2, PLA2G4B, PLAT, PLCH1, PLCXD1, PLD1,
PLEC, PLEKHG1, PLEKHH3, PLK3, PLSCR4, PLXDC2, PM20D2, PMAIP1, PODXL, POU3F2, PPARGC1A, PPFIA4, PPL, PPM1H, PPM1M, PPOX, PPP1R14A, PPP1R15A, PPP1R18, PRDM5, PRICKLE1, PRKCD, PRODH, PRR12, PRR7,
PRRT1, PRSS23, PRXL2B, PTGS2, PTHLH, PTP4A3, PTPN6, PTX3, PUDP, PVR, PWWP3A, PXDC1, PYROXD2, QPRT, QRICH2, QSOX1, RAB26, RAB3A, RAB3D, RAB43, RAD52, RAP1GAP, RARB, RARG, RASSF4,
RBBP9, RBL2, RBM43, RBPMS2, RCCD1, RCOR1, RELB, RELT, RGCC, RGMA, RGS20, RGS3, RGS4, RHEBL1, RHOC, RIMKLA, RIMS3, RIN2, RND3, RNF19A, RNF213, RNF227, RNF24, RNPEPL1, RRAD,
RRM2, RRP12, RTN4RL1, RUNX1T1, S100A6, S1PR5, SACK1G, SACK1H, SAMD15, SAT1, SCAMP5, SCN8A, SCN9A, SDC1, SDC4, SEC31B, SEH1L, SEMA3A, SEMA3B, SEMA3G, SEMA6A, SEMA6D, SERPINB8, SERTAD1, SERTAD4,
SFRP1, SFXN3, SGMS2, SH3PXD2B, SH3YL1, SKIDA1, SKOR1, SLC10A4, SLC16A6, SLC1A1, SLC25A42, SLC2A12, SLC35E2A, SLC35E2B, SLC35G2, SLC37A4, SLC39A11, SLC40A1, SLC41A2, SLC48A1, SLC4A11, SLC51B, SLC5A10, SLC67A1, SLC6A16,
SLC6A17, SLC6A9, SLC7A2, SLC8A1, SLC9A2, SLCO5A1, SLITRK5, SMAD6, SMAGP, SMIM10, SMIM10L1, SMIM10L2A, SMIM10L2B, SMIM14, SMIM24, SMOC1, SMPD1, SNAI1, SNPH, SORL1, SOWAHC, SOX12, SOX8, SP100, SP8,
SPACA6, SPEG, SPHK1, SPIRE2, SPRED1, SPRED2, SPRY2, SPRY4, SPSB2, SRCIN1, SRGAP3, SRSF12, SSC4D, SSH1, ST6GAL1, STON1, STON1-GTF2A1L, STX11, STX3, SULF1, SUSD4, SVEP1, SYBU, SYT13, SYT17,
SYT3, SYT6, TACC2, TAF13, TBC1D10A, TBC1D5, TBK1, TBX2, TCF7, TENM4, TERT, TFAP4, TFEB, TFPI2, TGFB1, THBS1, THEM6, THY1, TIMP1, TIMP3, TIPE1, TLCD2, TLCD3A, TLN2, TM4SF1,
TMEM120B, TMEM121B, TMEM129, TMEM143, TMEM144, TMEM170B, TMEM185B, TMEM201, TMEM217, TMEM217B, TMEM250, TMEM255A, TMEM266, TMEM37, TMEM50B, TMEM59L, TMEM63A, TMEM80, TMEM88, TMTC4, TNC, TNF, TNFAIP3, TNFRSF10A, TNFRSF10B,
TNFRSF10C, TNFRSF10D, TNFRSF12A, TNFRSF19, TNFRSF9, TNFSF9, TNK2, TNS1, TPCN2, TPPP, TRADD, TRAF1, TRERF1, TRIB1, TRIM2, TRIM36, TRIM45, TRIM65, TRIM7, TRIM9, TRPM4, TSC22D3, TTLL1, TTYH2, TUBB2A,
TVP23B, TVP23C, TVP23C-CDRT4, TYSND1, UAP1, UAP1L1, UBALD2, UBASH3B, UBL4A, UNC5C, UPP1, UTP3, VASH1, VASN, VCAN, VDR, VEGFB, VGF, VLDLR, VPS37D, VSIG10, VWDE, WDR17, WNT5A, WNT6,
WT1, WTIP, XYLT1, YRDC, ZBTB12, ZBTB46, ZC3H12C, ZC3HAV1L, ZCCHC12, ZCCHC18, ZDBF2, ZDHHC22, ZFP14, ZFP36, ZFP62, ZFPM1, ZFPM2, ZMYM3, ZNF143, ZNF248, ZNF316, ZNF362, ZNF449, ZNF467, ZNF652,
ZNF697, ZNF704, ZSWIM5, ZSWIM6

Study: PMC9424213
